# hepatocellular clear cell carcinoma

Organism: Saccharomyces cerevisiae S288C
Source: Alliance of Genome Resources disease annotations
Evidence codes: IEA electronic annotation

Associated genes (4):
- IDP2 (isocitrate dehydrogenase (NADP(+)) IDP2): implicated via orthology, IEA based on IDH1 (Hsa), IDH2 (Hsa)
- EST2 (telomerase reverse transcriptase): marker via orthology, IEA based on TERT (Hsa)
- IDP3 (isocitrate dehydrogenase (NADP(+)) IDP3): implicated via orthology, IEA based on IDH1 (Hsa), IDH2 (Hsa)
- IDP1 (isocitrate dehydrogenase (NADP(+)) IDP1): implicated via orthology, IEA based on IDH1 (Hsa)

Identifier: DOID:5016
Synonyms: clear cell carcinoma of the liver cells; hepatocellular carcinoma, clear cell type
Parent terms: is a hepatocellular carcinoma
